# Per1 (period circadian clock 1)

Organism: Mus musculus
Source: TFLink, small- and large-scale evidence

Targets (9):
Scnn1a, Slc12a3, Clock, Crem, Cry2, Egr1, Fxyd5, Bmal1, Bhlhe40
